Gene class: Adrenal gland - Plasma cells (cell type enriched in tissue)
Species: Homo sapiens
Database: Human Protein Atlas

Genes (115):
IGLJ3 JCHAIN IGLV7-46 IGHG4 IGLV9-49 MZB1 IGHV3-7 IGHV1-18 IGHV1-3 IGKV1D-39 IGLJ2 IGHV5-10-1 IGHV1-69 IGHV3-13 IGKV2-30 IGLV3-21 IGHV3-43 IGHV3-30 IGHV4-28 IGHV3-33 IGKV1-16 IGLV3-19 IGKV1-8 IGHV1-69D IGKV2-24
IGHV3-15 IGHV3-23 IGHV4-59 IGKV1-6 IGLV3-9 IGKJ2 IGHA1 IGKV3D-20 IGHV3-64D IGHV5-51 IGHA2 IGKV3-20 IGLV1-40 IGKV1-17 IGHV4-39 IGKV1-5 IGHJ4 IGKV4-1 IGHV6-1 IGHV3-72 IGKV1D-12 IGKV1D-16 IGHV3-66 IGHV2-5 IGLV4-69
IGHV4-34 IGHV4-30-2 IGHJ2 FCRL5 IGHV2-70D IGLV1-47 IGHV4-61 IGKV2D-29 IGKV1-27 IGHV3-21 IGLV2-11 IGHV3-64 IGHJ6 IGLV2-8 IGKJ5 IGHM IGKV1-9 IGKV1D-13 IGKV1-39 IGKV1-12 IGLV1-51 IGHV2-70 IGLV6-57 IGKJ1 IGLV2-14
IGLC1 IGKJ4 IGKV3-7 IGLJ1 IGKJ3 IGHV3-48 IGHV1-24 IGKV1-33 IGHG1 IGLC2 IGLC3 IGHV4-4 IGKV2-28 IGHV2-26 IGHJ5 IGHG3 IGKV3D-15 IGLV2-23 IGLV3-25 IGHV1-46 IGLV3-10 IGHJ1 IGHJ3 IGKV3-11 IGHV3-74
IGLV8-61 IGHV3-53 IGHG2 IGKC IGLV1-44 IGHV3-11 IGHV3-49 POU2AF1 IGKV3D-11 IGHV3-20 IGLV3-1 IGKV3-15 PIM2 IGHV1-2 IGLV2-18
